Transcription factor: PDX1 (pancreatic and duodenal homeobox 1)
Species: Homo sapiens
Database: ChEA3 tissue library, heart
Content: genes co-expressed with the factor in samples of this tissue

Co-expressed genes (300):
GSTA1, PRR15L, RBP2, CPA2, CYP2W1, BNIP5, DIO3, TDO2, CAPN6, APOA4, NELL1, NR1H4, FGG, MTND4P20, FGB, GNRH2, ANGPTL6, TFAP2B, AC010970.2, EPS8L3, ENPP7, NMBR, URAD, SPINK1, SLC44A4,
USH1C, SLC39A5, C2orf72, UPK3A, RP11-3L10.3, GABRP, ATP7B, SSTR3, SERPINE3, VTCN1, FMO1, SSXP10, DLK1, RBP4, NYNRIN, SYT4, FGA, KLF2P1, COLEC11, TTR, APOC3, SHH, CYP2C19, FAM3B, SFRP2,
AGR3, KANK4, C1orf116, RBBP8NL, VGLL1, FXYD3, CDX2, NF1P8, RBP3, DIO1, NKX6-1, GPR101, SOWAHB, ONECUT1, MEP1A, UBD, ACY3, AQP12B, PCDHB5, ZSWIM5P3, ATP8A2, MYO1A, NPC1L1, ISX, PHYHIPL,
SCTR, PHGR1, GLP2R, CCKAR, MDFI, PCDHGB4, TMPRSS6, PCDHA10, APOA1, LAMC3, F7, SERPINA12, PTCHD1, TRANK1, TMEM207, ADAMTS19, KRT17, SLC34A2, DPEP1, NPW, LRP2, AGR2, SLC5A12, EFNB2, TMEM37,
MED15P8, LY6H, OR2I1, NF1P10, RP11-407N17.3, SOWAHA, PSD, PTGES, EPS8L1, MAGEL2, APOA2, LHX2, VIL1, AHSG, SOAT2, LRATD1, IGF2, HNF4A, OLIG3, SLC7A7, NDST3, ERLN, PCDHB2, GRAMD2A, CHST13,
AMN, NPHS1, BICDL1, RP11-350D17.3, SLC26A2, STMN2, CYP4F27P, FABP1, TMEM215, SFRP5, APOB, TLL1, RP11-21I4.3, CREB3L3, CDKN1C, B4GALNT4, GOLT1A, GSTA2, PRR5, OLFML3, POTEI, CACNA1G, NEK2P4, GJB1, POTEF,
TMEM82, POTEE, CCDC3, AADACL4, RHOU, NME8, TMEM151A, ADAM2, NPNT, FAM171A2, HPX, WNT7B, COL14A1, RP11-599B13.9, SNX18P2, PCDHB18P, CTD-2105E13.6, WNT10A, EPPK1, CTPS2, CTD-2005D20.1, AFP, A1CF, ERP27, NOL4L,
C1QTNF6, ARSI, LRFN2, HEPH, PTF1A, SULT2A1, OLFM3, NDN, RP11-195E2.1, NGFR, GABRA1, MYO5B, MYRF, LCN9, ERBB3, NHERF4, RP3-407E4.3, ITLN1, SMPD3, B3GNT3, RNF128, CCDC187, GPC3, SLITRK3, FREM2,
LRFN1, LAMB3, PTPRF, PNLIPRP2, PARD6G, DUSP9, KRTAP4-16, IGDCC4, CLDN15, CFTR, POTED, FAR2P4, CAMSAP3, NREP, ASGR1, COL9A3, CPXM1, REC8, KLRF2, RP11-393M18.5, PDPN, ASCL2, SERPIND1, ASCL1, RP11-288G3.4,
FAR2P1, RGPD2, LINGO1, GRIN2D, TBX4, SFRP1, PCDHA2, AACSP1, FOXO6, GPR173, GOLGA8A, BMF, VTN, QPRT, KNDC1, CUL7, SOSTDC1, COL3A1, KIRREL2, RBP1, CALN1, NAP1L3, ANXA13, AC026369.1, GLTPD2,
TSPYL3, NDUFB4P11, OR52K3P, RP11-325P15.1, AKR1D1, GJB2, KB-1269D1.8, OSR1, AC243734.1, BNC1, LAMC2, HAND2, SLITRK6, PCDHB19P, CES5AP1, CNTN6, ITIH2, LGALS2, CLEC2A, COL27A1, TTYH3, WNT2B, ZNF395, FMOD, PRAP1,
SELENOP, ZNF618, WT1, EFNB3, STRA6, BEGAIN, SERPINA1, AGXT2, TNFSF15, SLIT3, DMRTC1B, CLRN3, FBXO17, PBX2, PCDHAC2, ANXA8, SCARB1, MFAP2, SLC2A2, MFAP4, CPZ, FZD1, SOX12, BMP5, IGF2BP2
